Structure: somite 5
Species: Danio rerio
Database: Alliance of Genome Resources curated wild-type expression
Description: Undifferentiated mesodermal component of early trunk segment 5 or metamere, derived from paraxial mesoderm; forms the myotome, sclerotome and perhaps dermatome.
Identifier: ZFA:0000073
Parent terms: is a somite
Child terms with annotated genes: muscle pioneer somite 5 (1)
Aspect: zebrafish anatomy

Genes expressed here (10):
- larp6a (La ribonucleoprotein 6, translational regulator a): (Segmentation:5-9 somites, RNA in situ) PMID:19481601
- hoxc8a (homeobox C8a): (Pharyngula:Prim-25, RNA in situ) PMID:17851529
- hoxb4a (homeobox B4a): (Segmentation:5-9 somites, RNA in situ) PMID:16860306
- dlc (deltaC): (Segmentation:5-9 somites, RNA in situ) PMID:21761484
- wu:fq25c12: (Segmentation:5-9 somites, RNA in situ)
- jag2b (jagged canonical Notch ligand 2b): (Segmentation:5-9 somites, RNA in situ) PMID:21761484
- sox11a (SRY-box transcription factor 11a): (Segmentation:14-19 somites, RNA in situ) PMID:10741422
- myhz1.1 (myosin, heavy polypeptide 1.1, skeletal muscle): (Hatching:Pec-fin, RNA in situ) PMID:24523292; (Larval:Protruding-mouth, RNA in situ) PMID:24523292
- myhz1.2 (myosin, heavy polypeptide 1.2, skeletal muscle): (Hatching:Pec-fin, RNA in situ) PMID:24523292; (Larval:Protruding-mouth, RNA in situ) PMID:24523292
- hoxc6a (homeobox C6a): (Segmentation:10-13 somites, immunohistochemistry) PMID:11688558

Further genes annotated to more specific terms (1):
plce1
